Compound: ANTISERUM
Species: Homo sapiens
Database: DGIdb

Targets (35):
- ACO1 (aconitase 1): NCI
- AKR1B1 (aldo-keto reductase family 1 member B): NCI
- ALB (albumin): NCI
- AQP9 (aquaporin 9): NCI
- CCL28 (C-C motif chemokine ligand 28): NCI
- CDH1 (cadherin 1): NCI
- CEACAM6 (CEA cell adhesion molecule 6): NCI
- CPD (carboxypeptidase D): NCI
- CRH (corticotropin releasing hormone): NCI
- CSF1 (colony stimulating factor 1): NCI
- CST4 (cystatin S): NCI
- CUBN (cubilin): NCI
- FLT3 (fms related receptor tyrosine kinase 3): NCI
- GHRH (growth hormone releasing hormone): NCI
- H2AC25 (H2A clustered histone 25): NCI
- HBEGF (heparin binding EGF like growth factor): NCI
- HNF4A (hepatocyte nuclear factor 4 alpha): NCI
- IGFBP6 (insulin like growth factor binding protein 6): NCI
- IL2RA (interleukin 2 receptor subunit alpha): NCI
- INHA (inhibin subunit alpha): NCI
- NPPC (natriuretic peptide C): NCI
- NPTN (neuroplastin): NCI
- NR6A1 (nuclear receptor subfamily 6 group A member 1): NCI
- NRG1 (neuregulin 1): NCI
- PAPPA (pappalysin 1): NCI
- PCBD1 (pterin-4 alpha-carbinolamine dehydratase 1): NCI
- PDYN (prodynorphin): NCI
- POSTN (periostin): NCI
- PRL (prolactin): NCI
- S100A2 (S100 calcium binding protein A2): NCI
- SLC1A3 (solute carrier family 1 member 3): NCI
- TGM2 (transglutaminase 2): NCI
- TSHR (thyroid stimulating hormone receptor): NCI
- VDR (vitamin D receptor): NCI
- YY1 (YY1 transcription factor): NCI
